Organism: Caenorhabditis elegans
Source: Alliance of Genome Resources curated wild-type expression

Genes expressed here (6):
- ceh-13 (Homeobox protein ceh-13): (Nematoda Life Stage, in situ reporter) PMID:12812794
- mab-7 (Protein male abnormal 7): (Nematoda Life Stage, in situ reporter) PMID:17959165
- plx-2 (Plexin-2): (Nematoda Life Stage, in situ reporter) PMID:15030761
- ram-5 (ZP domain-containing protein): (Nematoda Life Stage, in situ reporter) PMID:10899109
- sin-3 (Paired amphipathic helix protein sin-3): (Nematoda Life Stage, in situ reporter) PMID:17506990
- unc-130 (Forkhead box protein unc-130): (Nematoda Life Stage, in situ reporter) PMID:11018016

Structure: R5stL
Post-embryonic cell of pedigree V6L.ppppaapp, male sensory rays, structural cell.
Identifier: WBbt:0004020
Synonyms: V6L.ppppaapp
Parent terms: is a post-embryonic cell; is a ray structural cell; part of ray 5 left
